Abnormal Reichert's Membrane Morphology MP:0003954
Mus musculus, Enrichr library MGI Mammalian Phenotype Level 4 2024

Set type: genes associated with a phenotype
Resource: http://www.informatics.jax.org/

Genes (13):
- Col4a1 (collagen, type IV, alpha 1)
- Dag1 (dystroglycan 1)
- Fktn (fukutin)
- Htt (huntingtin)
- Lama1 (laminin, alpha 1)
- Plod3 (procollagen-lysine, 2-oxoglutarate 5-dioxygenase 3)
- Pofut2 (protein O-fucosyltransferase 2)
- Pomt1 (protein-O-mannosyltransferase 1)
- Pomt2 (protein-O-mannosyltransferase 2)
- Ptbp1 (polypyrimidine tract binding protein 1)
- Slc31a1 (solute carrier family 31, member 1)
- Tfap2c (transcription factor AP-2, gamma)
- Ugcg (UDP-glucose ceramide glucosyltransferase)
